TG(18:1(11Z)/22:2(13Z,16Z)/22:4(7Z,10Z,13Z,16Z))
Homo sapiens, Harmonizome dataset HMDB Metabolites of Enzymes

Link: http://www.hmdb.ca/metabolites/HMDB49504
Set type: metabolite
Association: protein-metabolite associations by manual literature curation
Measurement: association by literature curation

Genes (34):
- APOA1 (apolipoprotein A1)
- APOA4 (apolipoprotein A4)
- APOA5 (apolipoprotein A5)
- APOB (apolipoprotein B)
- APOC3 (apolipoprotein C3)
- APOE (apolipoprotein E)
- CD36 (CD36 molecule (CD36 blood group))
- CEL (carboxyl ester lipase)
- CES1 (carboxylesterase 1)
- CETP (cholesteryl ester transfer protein)
- CPT1A (carnitine palmitoyltransferase 1A)
- CPT1B (carnitine palmitoyltransferase 1B)
- CPT2 (carnitine palmitoyltransferase 2)
- DGAT1 (diacylglycerol O-acyltransferase 1)
- DGAT2 (diacylglycerol O-acyltransferase 2)
- LIPA (lipase A, lysosomal acid type)
- LIPC (lipase C, hepatic type)
- LIPE (lipase E, hormone sensitive type)
- LIPF (lipase F, gastric type)
- LIPG (lipase G, endothelial type)
- LPL (lipoprotein lipase)
- MGLL (monoglyceride lipase)
- MOGAT1 (monoacylglycerol O-acyltransferase 1)
- MOGAT2 (monoacylglycerol O-acyltransferase 2)
- MOGAT3 (monoacylglycerol O-acyltransferase 3)
- MTTP (microsomal triglyceride transfer protein)
- P4HB (prolyl 4-hydroxylase subunit beta)
- PLB1 (phospholipase B1)
- PNLIP (pancreatic lipase)
- PNLIPRP1 (pancreatic lipase related protein 1)
- PNLIPRP2 (pancreatic lipase related protein 2 (gene/pseudogene))
- PNPLA3 (patatin like domain 3, 1-acylglycerol-3-phosphate O-acyltransferase)
- PNPLA4 (patatin like domain 4, phospholipase and triacylglycerol lipase)
- SLC27A1 (solute carrier family 27 member 1)
